GO term: C-8 sterol isomerase activity
Species: Arabidopsis thaliana
Database: Gene Ontology annotations
Description: Catalysis of the reaction: fecosterol = episterol.
Identifier: GO:0000247
Synonyms: delta-8-delta-7 sterol isomerase activity
Parent terms: is a intramolecular oxidoreductase activity, transposing C=C bonds
Aspect: molecular function
Evidence codes: IBA biological aspect of ancestor; IMP mutant phenotype

Genes annotated directly (1):
- HYD1 (C-8,7 sterol isomerase): enables, IMP PMID:9862498; IBA
